Organism: Caenorhabditis elegans
Source: WormBase development annotations

Genes expressed at this stage: WBPaper00040986 (66):
- alr-1 (Homeobox ARX homolog alr-1)
- ama-1 (DNA-directed RNA polymerase II subunit RPB1)
- attf-4 (AT hook-containing protein attf-4)
- C25D7.10 (TPT domain-containing protein)
- C50F7.5 (Basic proline-rich protein)
- cdc-5L (Cell division cycle 5-like protein)
- ceh-16 (Homeobox protein engrailed-like ceh-16)
- ceh-21 (Homeobox protein ceh-21)
- ceh-41 (Homeobox domain-containing protein)
- ceh-43 (Homeobox domain-containing protein;Homeobox protein ceh-43)
- ceh-6 (Homeobox protein ceh-6)
- cep-1 (Transcription factor cep-1)
- cnd-1 (Neurogenic differentiation factor 1)
- dhhc-10 (Palmitoyltransferase)
- die-1 (C2H2-type domain-containing protein)
- dsl-1 (Delta-like protein dsl-1)
- egl-27 (Egg-laying defective protein 27;GATA-type domain-containing protein)
- egl-5 (Homeobox protein egl-5)
- elt-1 (GATA-type domain-containing protein;Transcription factor elt-1)
- elt-6 (Transcription factor elt-6)
- eor-1 (C2H2-type domain-containing protein;Zinc finger protein)
- F16B12.6 (DUF7747 domain-containing protein)
- F21D5.9 (C2H2-type domain-containing protein)
- fkh-4 (Forkhead box protein fkh-4)
- gadr-1 (pseudo)
- ges-1 (Gut esterase 1)
- glp-1 (glp-1/Notch intracellular domain)
- lin-26 (Transcription factor lin-26)
- lin-32 (Protein lin-32)
- lin-39 (Homeobox protein lin-39)
- lsy-27 (Zinc finger protein lsy-27)
- mab-5 (Homeobox protein mab-5)
- madf-10 (MADF domain-containing protein)
- mir-57 (ncRNA)
- mnm-2 (Zinc finger protein mnm-2)
- moe-3 (CCCH-type zinc finger protein moe-3)
- myrf-2 (Myelin regulatory factor homolog 2, N-terminal)
- nfyb-1 (Nuclear transcription factor Y subunit nfyb-1)
- nhr-171 (Nuclear receptor domain-containing protein)
- nhr-23 (Nuclear hormone receptor family member nhr-23)
- nhr-25 (Nuclear hormone receptor family member nhr-25)
- nhr-49 (NR LBD domain-containing protein;Nuclear hormone receptor family member nhr-49)
- nhr-68 (NR LBD domain-containing protein;Nuclear hormone receptor family member nhr-68)
- nhr-69 (Nuclear hormone receptor family member nhr-69)
- pal-1 (Homeobox protein pal-1)
- pbrm-1 (Bromo domain-containing protein;HMG box domain-containing protein)
- pgp-3 (Multidrug resistance protein pgp-3)
- pha-4 (Defective pharyngeal development protein 4)
- R144.3 (C2H2-type domain-containing protein)
- rad-54.L2 (Helicase ARIP4;Helicase ATP-binding domain-containing protein)
- rbm-26 (C3H1-type domain-containing protein;RRM domain-containing protein)
- saeg-2 (Suppressor of activated egl-4 protein 2)
- sdz-28 (BTB domain-containing protein)
- sma-9 (Transcription factor sma-9)
- sup-37 (C2H2-type domain-containing protein)
- swsn-7 (ARID domain-containing protein;SWI/SNF chromatin remodeling complex subunit swsn-7)
- T22C8.3 (C2H2-type domain-containing protein)
- tbx-11 (Putative T-box protein 11)
- tbx-8 (T-box transcription factor tbx-8)
- tbx-9 (T-box transcription factor tbx-9)
- tlp-1 (Zinc finger protein tlp-1)
- tps-2 (Alpha,alpha-trehalose-phosphate synthase;Trehalose-6-phosphate phosphatase C-terminal domain-containing protein)
- ttx-3 (LIM/homeobox protein ttx-3)
- unc-130 (Forkhead box protein unc-130)
- vab-7 (Homeobox protein vab-7)
- zip-8 (bZIP transcription factor 8)

Life stage: 329 min post first-cleavage Ce
The time period encompassing the 329th minute post first cleavage at 20 Centigrade with respect to Sulston's lineage tree.
Identifier: WBls:0000440
Parent terms: is a occurrent; is a C. elegans life stage occurring during enclosing embryo; part of enclosing embryo Ce
